Organism: Homo sapiens
Source: miEAA, TransmiR Transcription factors precursor

microRNAs (186):
hsa-mir-10395, hsa-mir-10396a, hsa-mir-10400, hsa-mir-11401, hsa-mir-1200, hsa-mir-1203, hsa-mir-1207, hsa-mir-12115, hsa-mir-12135, hsa-mir-1224, hsa-mir-1227, hsa-mir-1234, hsa-mir-1236, hsa-mir-1237, hsa-mir-1238, hsa-mir-1248, hsa-mir-1252, hsa-mir-1260b, hsa-mir-1267, hsa-mir-1271, hsa-mir-1287, hsa-mir-1290, hsa-mir-1293, hsa-mir-1307, hsa-mir-132,
hsa-mir-1343, hsa-mir-144, hsa-mir-146a, hsa-mir-147b, hsa-mir-181a-1, hsa-mir-181b-1, hsa-mir-1913, hsa-mir-192, hsa-mir-194-1, hsa-mir-194-2, hsa-mir-212, hsa-mir-215, hsa-mir-216a, hsa-mir-2278, hsa-mir-26b, hsa-mir-2909, hsa-mir-302a, hsa-mir-302b, hsa-mir-302c, hsa-mir-302d, hsa-mir-30a, hsa-mir-30d, hsa-mir-30e, hsa-mir-3122, hsa-mir-3128,
hsa-mir-3131, hsa-mir-3142, hsa-mir-3144, hsa-mir-3145, hsa-mir-3146, hsa-mir-3157, hsa-mir-3160-1, hsa-mir-3191, hsa-mir-32, hsa-mir-3202-1, hsa-mir-326, hsa-mir-335, hsa-mir-361, hsa-mir-3620, hsa-mir-3646, hsa-mir-3648-2, hsa-mir-3650, hsa-mir-3651, hsa-mir-3652, hsa-mir-3662, hsa-mir-3664, hsa-mir-367, hsa-mir-3684, hsa-mir-3688-1, hsa-mir-3925,
hsa-mir-3936, hsa-mir-4258, hsa-mir-4260, hsa-mir-4269, hsa-mir-4302, hsa-mir-4312, hsa-mir-4320, hsa-mir-4329, hsa-mir-4418, hsa-mir-4448, hsa-mir-4451, hsa-mir-4485, hsa-mir-4504, hsa-mir-4511, hsa-mir-451a, hsa-mir-4638, hsa-mir-4648, hsa-mir-4668, hsa-mir-4678, hsa-mir-4684, hsa-mir-4690, hsa-mir-4706, hsa-mir-4716, hsa-mir-4720, hsa-mir-4726,
hsa-mir-4729, hsa-mir-4732, hsa-mir-4734, hsa-mir-4741, hsa-mir-4750, hsa-mir-4755, hsa-mir-4756, hsa-mir-4796, hsa-mir-4802, hsa-mir-5001, hsa-mir-5006, hsa-mir-5009, hsa-mir-5091, hsa-mir-5094, hsa-mir-5187, hsa-mir-5189, hsa-mir-548d-1, hsa-mir-548o-2, hsa-mir-548s, hsa-mir-548z, hsa-mir-551a, hsa-mir-5588, hsa-mir-561, hsa-mir-568, hsa-mir-569,
hsa-mir-5692b, hsa-mir-5698, hsa-mir-5706, hsa-mir-5708, hsa-mir-580, hsa-mir-581, hsa-mir-584, hsa-mir-606, hsa-mir-6073, hsa-mir-612, hsa-mir-6124, hsa-mir-615, hsa-mir-625, hsa-mir-639, hsa-mir-642b, hsa-mir-643, hsa-mir-648, hsa-mir-6510, hsa-mir-6513, hsa-mir-6529, hsa-mir-663a, hsa-mir-6740, hsa-mir-6741, hsa-mir-6743, hsa-mir-6751,
hsa-mir-6759, hsa-mir-6773, hsa-mir-6774, hsa-mir-6789, hsa-mir-6795, hsa-mir-6797, hsa-mir-6799, hsa-mir-6801, hsa-mir-6802, hsa-mir-6803, hsa-mir-6804, hsa-mir-6812, hsa-mir-6825, hsa-mir-6827, hsa-mir-6835, hsa-mir-6837, hsa-mir-6839, hsa-mir-6844, hsa-mir-6849, hsa-mir-6850, hsa-mir-6863, hsa-mir-6878, hsa-mir-7107, hsa-mir-7109, hsa-mir-760,
hsa-mir-7846, hsa-mir-7851, hsa-mir-7976, hsa-mir-7978, hsa-mir-8059, hsa-mir-8063, hsa-mir-8075, hsa-mir-935, hsa-mir-939, hsa-mir-9898, hsa-mir-9986

microRNA set: GATA6
